Organism: Drosophila melanogaster
Source: FlyBase phenotype annotations (phenotypic class, or the anatomical structure affected)

Genes whose perturbation gives this phenotype (3):
- if (inflated): if<B4> PMID:8026331
- mys (myospheroid): mys<11> PMID:8026331
- numb (numb): numb<1> PMID:8426233

Phenotype: muscle cell of abdominal 5 ventral longitudinal muscle 1
Any muscle cell (FBbt:00005074) that is part of some abdominal 5 ventral longitudinal muscle 1 (FBbt:00058655).
Identifier: FBbt:00000847
Synonyms: A5 VL1 cell
Parent terms: is a muscle cell of A1-7 ventral longitudinal muscle 1; is a abdominal 5 ventral longitudinal muscle cell; part of abdominal 5 ventral longitudinal muscle 1
